von Willebrand factor (VWF)
Therapeutic Target Database, successful target

Gene: VWF
Synonyms: vWF; F8VWF
Function: Acts as a chaperone for coagulation factor VIII, delivering it to the site of injury, stabilizing its heterodimeric structure and protecting it from premature clearance from plasma. Important in the maintenance of hemostasis, it promotes adhesion of platelets to the sites of vascular injury by forming a molecular bridge between sub-endothelial collagen matrix and platelet-surface receptor complex GPIb-IX-V.

Drugs by highest clinical status
Approved: Vonvendi; Caplacizumab
Phase 3: ALX-0081 (binder); Recombinant von Willebrand factor/recombinant Factor VIII complex (modulator)
Phase 2: BT-200; ARC1779
Phase 1: DA-697b (inhibitor); DTRI-031
Terminated: Mitoflaxone (inhibitor)
Investigative: Auryntricarboxylic acid (ATA) (inhibitor)
